Organism: Candida albicans SC5314
Source: Gene Ontology annotations
Aspect: molecular function
Evidence codes: IDA direct assay

Genes annotated directly (3):
- TDH3 (glyceraldehyde-3-phosphate dehydrogenase (phosphorylating)): enables, IDA PMID:9573088
- ALS5 (Als5p): enables, IDA PMID:16936142
- ALS1 (adhesin factor ALS1): enables, IDA PMID:21585565

GO term: fibronectin binding
Binding to a fibronectin, a group of related adhesive glycoproteins of high molecular weight found on the surface of animal cells, connective tissue matrices, and in extracellular fluids.
Identifier: GO:0001968
Parent terms: is a protein binding
